Synaptic term: synaptic vesicle exocytosis
Species: Homo sapiens
Database: SynGO
GO term: GO:0016079

Annotated genes (10):
- MCTP2 (multiple C2 and transmembrane domain containing 2): PMID 28485711 (intacttissue, generic, knockout)
- PPFIA3 (PPFI scaffold protein A3): PMID 29439199 (cultneuron, wffluo, knockout)
- SNAP25 (synaptosome associated protein 25): PMID 17728451 (cultneuron, patchclamp, knockout); PMID 8103915 (intacttissue, wb, generic, enzymeassay, antagonist, antibody)
- STX1A (syntaxin 1A): PMID 7901002 (intacttissue, wb, generic, tmmtransport, antagonist); PMID 27466336 (cultneuron, patchclamp, knockout)
- STX1B (syntaxin 1B): PMID 27466336 (cultneuron, patchclamp, knockout)
- STX3 (syntaxin 3): PMID 20060037 (cultneuron, patchclamp, overexpression)
- UNC13A (unc-13 homolog A): PMID 10440375 (cultneuron, patchclamp, knockout)
- UNC13B (unc-13 homolog B): PMID 19700493 (intacttissue, patchclamp, field, knockout)
- UNC13C (unc-13 homolog C): PMID 11150314 (intacttissue, generic, knockout)
- VAMP2 (vesicle associated membrane protein 2): PMID 1331807 (cultneuron, cellfree, generic, wb, overexpression, antibody)
